# ZNF197 (zinc finger protein 197)

Organism: Homo sapiens
Source: ChEA3 tissue library, lymphatic
Content: genes co-expressed with the factor in samples of this tissue

Co-expressed genes (300):
AC007229.3 MTCO1P2 ATP8A2P2 NUS1P1 PLEKHA3P1 VN1R2 RP11-177C12.1 RP11-290L1.4 RP11-488C13.1 MXRA5Y XXBAC-BCX360G3.2 XXBAC-BPG554J19.2 XXBAC-BPG541D20.6 MTND5P24 WIZP1 G6PC2 RP11-39C10.1 RP4-778K6.1 MCEMP1 AC005488.11 RPL7P32 KRT8P48 RP11-438L7.3 RAB1C HNRNPA3P4
RPL5P4 TAGLN2P1 HRH4 ERVFRD-3 RP11-104G3.7 CCDC74BP1 AC006014.8 CDSN PGPEP1L TCEA1P4 SYS1-DBNDD2 LIPN RLIMP2 DORIP1 KREMEN1 CH17-64J14.4 GAS2 AGBL3 RPL23AP7 DSTYK ADGRE4P PPP1R14D SYN3 NPM1P33 NIFKP4
MSS51 ELP4 PLPPR3 TMEM169 ANKRD34A SIX3 TPMTP1 RSPH4A CYP4F22 AC069368.3 SPECC1L-ADORA2A SMIM1 ZNF699 CTAGE15 LCN15 TESMIN MIEF2 TMEM213 CTD-2207L17.1 RNASEL GPR141 RP11-124L9.6 LLNLF-173C4.1 OR5AK4P ZNF716
IGLV1-36 GALNT17 DIXDC1 PIGHP1 RP11-514O12.4 FOXF2 LPGAT1 SPAST PMS2P1 SLC36A4 DOK7 MPP4 BRD7P4 ZNF658B KIF3A RASGRP4 MRPL37P1 ASPDH PGR INSYN2A ABC13-47656900H15.1 GSTCD SLC16A12 SLC36A1 RP11-453N18.1
URAHP CTD-2006C1.13 RP11-515E23.1 LMTK2 NICN1 AURKC CFAP157 FAABTP RAB3D C1orf167 AGO4 TYW1B CAMK1D STAG3L1 NT5C2 PWWP2A REM2 GPR157 PRSS27 NPAS3 EFL1P1 KLHL2P1 ASB18 RPS7P11 EPM2A
CTAGE8 RP11-175P13.3 CCDC27 ZNF624 SLC49A4 ZNF611 DGCR8 TMEM170B RP11-326A19.5 RP3-449O17.1 RP11-212P7.1 RIT1 HOXD4 IL6R BBS10 TMEM64 MYCBPAP NUP160 AREL1 SOS2 MTNAP1 ZNF286A FBXW11 ZNF572 PRTN3
PMS2P7 ARB2A ERN2 GDPD1 SMYD4 COL9A1 MACIR HSD17B1 IMPG2 STK40 ZNF606 FOXK1 C1orf52 NOL9 DNAH7 ZNF563 DIPK1A TMED7-TICAM2 NIF3L1 OSBPL8 MAP3K2 NXNL2 SCLT1 ZNF106 WDR37
CTD-2554C21.1 CTR9 RELCH NFAM1 OR7D2 ZSCAN22 SNX13 TECPR2 ADGRE1 RP11-93O17.2 TMEM11 DOCK8-AS1 PHF21A EFCAB3 RP11-497H16.7 ANKRD33B RP11-124D2.7 SETP5 EMC3-AS1 ZBTB39 RAB6B LMBRD2 ZNF876P MAPK14 TANGO2
TRIM68 SPAG1 LLNLF-173C4.2 IL10RB NOA1 ZNF689 PALB2 HTN1 ST20 DNAJC13 GAS7 SNIP1 AEBP2 PSTK SORT1 ESYT3 H2AC7 ENPEP TBX6 LRRN1 DNM1P47 NARS2 TMEM267 MAVS EXD1
TOP6BL MAP2K6 GS1-124K5.12 PTAFR SEMA5B IFITM10 FFAR2 LIG4 RASSF2 MTF1 PRELID3A ALG9 RP3-369A17.6 CIPC RP11-648O15.1 IMPDH1 RRAGB PRMT3 ACOT1 RP1-76C18.1 ZNF821 SLC35A5 FSD2 NXPE3 CCDC198
TREM1 SAC3D1 KATNAL1 DNAJC5 UBE4B ZNF696 ZNF518B TP53I3 UST DIABLO XXYLT1 CAPN7 LRRC2 ZBTB7A AC007040.11 GUSBP9 CAMKK1 PAFAH1B1 ZGPAT NSUN3 CRIPTOP6 PSD3 KIF16B ZFP14 GPHN
RP11-47G11.2 PHACTR1 FANCF ERO1B UPB1 USP32 EFCAB6 PIWIL4 ATP7A PDSS1 CYSLTR2 RP11-619A10.1 C1DP1 BBS1 ACBD7 EID2 TAF12 DNM3 IGF1R CUL3 GCNT1 GAPVD1 MFAP1 NPEPPS SLC25A16
